Organism: Gallus gallus
Source: Gene Ontology annotations
Aspect: cellular component
Evidence codes: IEA electronic annotation

Genes annotated directly (1):
- EGFR (epidermal growth factor receptor): located in, IEA

GO term: multivesicular body, internal vesicle lumen
The volume enclosed by the membrane of the multivesicular body internal vesicle.
Identifier: GO:0097489
Parent terms: is a vesicle lumen; is a endosomal intralumenal vesicle lumen; part of multivesicular body, internal vesicle
